# TG(20:0/20:5(5Z,8Z,11Z,14Z,17Z)/20:2n6)

Organism: Homo sapiens
Source: Harmonizome dataset HMDB Metabolites of Enzymes
Set type: metabolite
Association: protein-metabolite associations by manual literature curation
Measurement: association by literature curation

Genes (34):
APOA1, APOA4, APOA5, APOB, APOC3, APOE, CD36, CEL, CES1, CETP, CPT1A, CPT1B, CPT2, DGAT1, DGAT2, LIPA, LIPC, LIPE, LIPF, LIPG, LPL, MGLL, MOGAT1, MOGAT2, MOGAT3,
MTTP, P4HB, PLB1, PNLIP, PNLIPRP1, PNLIPRP2, PNPLA3, PNPLA4, SLC27A1

Link: http://www.hmdb.ca/metabolites/HMDB46166
